# BMPR1B-DT

Organism: Homo sapiens
Source: Enrichr library lncHUB lncRNA Co-Expression
Set type: genes whose expression correlates most with the named gene across public RNA-seq samples
Resource: https://amp.pharm.mssm.edu/lnchub/

Genes (100):
AKAP19, ANAPC4, ARFGAP3, ARMC3, ASB12, ASRGL1, B4GALT1, BEX5, CAPS, CAPSL, CBY1, CCDC157, CCDC160, CFAP144, CFAP161, CFAP184, CFAP276, CFAP298, CFAP45, CFAP77, CFAP90, CIMIP2A, CITED4, COPE, CREB3L4,
DACT2, DEPTOR, DLX5, DLX6, DNAAF3, DNAJB13, DNAJC10, DPCD, DPM3, DYNLT1, ELAPOR1, ELP3, ENO4, ERICH2, EYA2, FOXJ1, GCNT1, GMPPB, GTF3C6, H3-3A, HOMER2, HOXB3, HOXB5, HOXB6, HOXB8,
KLHDC9, LIMS3, LIMS4, LRRC46, LRRC71, LRTOMT, MAP2K6, MEIS1, MORN2, MSX1, NME4, NOXA1, NPAS3, NPDC1, NUDT17, PIAS3, PIERCE1, PIERCE2, PLPP2, PPIB, PTOV1, RANGRF, RGS10, RHEX, RIBC1,
RNF183, ROPN1L, RSPH1, SERF2, SLC25A35, SNX22, SOX17, SPA17, SPDEF, SPRY3, SSR2, STX18, TEKT2, TEKT4, TLE1, TMA7, TMEM178A, TMEM9, TTC21A, UBE2D2, VMAC, WDR77, WDR93, WFDC2, ZNF516
